Gene set: ST18 human tf ARCHS4 coexpression
Species: Homo sapiens
Database: Enrichr library ARCHS4 TFs Coexp
Set type: genes whose expression correlates most with the named gene across public RNA-seq samples
Resource: http://amp.pharm.mssm.edu/archs4

Genes (299):
DCHS2 PCDHB11 TMC2 TSPYL1 NALCN KCNC4 SCG5 KIF3A SCD5 GPR37 NOVA1 RP11-203I2.2 TMEM163 BAZ2B PLP1 RIMBP2 SGCB ZNF483 CHD7 ANKS1B SPATA6L NOL4 NRXN3 SLC4A10 SHISA6
KCNH6 PTPN20 CDK5R1 NEUROD4 GALR1 AC156455.2 CXXC4 DLL1 KSR2 ELAPOR1 LMO1 RUFY2 SOX11 KIF21A SEC11C LLNLF-187D8.1 KIDINS220 GRIA3 FRRS1L PTPRN2 GRIK2 OPALIN ERV3-1 PCDHA9 MRLN
XPR1 DZIP3 SNAP91 CACNA1A EFCAB6 ARB2A NKX2-2 MBD5 ARK2C RP11-153M7.3 TBC1D24 MAGI2 MYT1L SLC30A8 SEPTIN4 CRMP1 ZNF891 ATL1 SLITRK1 P2RX3 ZC2HC1A HYKK APLP1 SVOP OR11A1
CNDP1 JAKMIP2 CHGB PLCXD3 SORBS2 SLC24A2 AKAP9 ZNF254 NDST3 CACNB4 NPFFR1 SSR4 ZNF708 AL365202.1 DISP2 RP11-768G7.1 INSM1 DGKB HCN1 MTURN BP-21201H5.1 SSTR2 EDIL3 NKAIN4 PCBP4
LDHAL6CP NMNAT2 NFIB RAB26 EBF2 CRABP1 DCC BEX2 ASB3 PCDHB2 PTBP2 CYP46A1 EFR3B RIMS2 BMERB1 TNKS NREP AP3B2 RIN2 WNK3 SLC7A14 FAM171B ZNF737 ROBO2 CNTN2
HDX TMEM169 NTRK3 CCDC88A DPYSL2 SCG3 C14orf132 PCDH9 GNG3 ELAVL4 ARHGEF9 TRIM2 VWA5B2 REM2 CADPS PTPRN ZNF91 RP3-403A15.5 LRCH2 CEP15 AKT3 TRMT9B TTLL7 PCSK2 GSTA4
CRB1 MLLT11 CAMKV CNTNAP4 HECW1 DPP6 CDH7 ZNF562 CELF3 RASGEF1B MTUS2 CLCN4 MCF2L2 FAXC MYEF2 NRCAM PAK3 UNC80 KCNK16 NOP56P2 FOXG1 PCDHA10 TMEM106B HYDIN2 PABPC1P11
KLHL35 TM2D3 SCG2 TAGLN3 GNAO1 ZKSCAN1 SH3GL2 BEX1 PLEKHA6 CSRNP3 SLCO1A2 MCF2L RP11-212F11.1 RUNX1T1 GABARAPL2 NFASC ASXL3 ZNF382 CPE DAAM1 PPP1R9A PAX6 C18orf32 TUBA1A NHLH1
SYT11 FXYD6 ACTG1P22 PPM1L RPL17P40 ASPA SEZ6L PTPRD AMER2 CNTN1 SRGAP3 SYT16 GCK SAMD5 ENPP2 RUFY3 GAD2 CPEB4 MARCHF6 SOX4 ARMH4 CLVS2 MAPK10 TUBB3 ARFGEF3
SEZ6 GABRB3 ST8SIA3 NAV1 CD200 SERINC1 ERO1B KALRN BICD1 MYT1 ZNF286B TP53BP1 CADM1 TULP4 ETNK1 C12orf76 STMN1 TTC3 MOBP PGAP1 HMGCLL1 RP11-460G11.2 MAP2 SLC17A6 EPM2AIP1
MTMR7 PTEN RP11-33B1.1 RP11-307A17.2 STXBP5L SETBP1 SNTG1 VN1R76P NYAP2 GDAP1 ZBTB41 NCAM1 CBFA2T2 DPYSL5 XKR9 TMEM144 CSMD3 CLASP2 RAB3B GPR63 KCND3 CCSAP BTF3L4 MPP2 TRIM36
NHLH2 CTNNA2 STXBP1 GCG ERMN RB1CC1 SLC25A12 KLHL3 CDKAL1 KCNQ3 GIPR KAT6B ELAVL2 BCL11A NEUROD1 EPHA7 PCLO LRRC49 MAP1B NUDT3 APBA2 ISL1 AKAP6 SGIP1
